Set: Biosynthesis of unsaturated fatty acids
Species: Danio rerio
Database: FishEnrichr library KEGG 2019
Set type: genes taking part in a curated pathway

Genes (29):
- acaa1 (acetyl-CoA acyltransferase 1)
- acot20 (acyl-CoA thioesterase 20)
- acot21 (acyl-CoA thioesterase 21)
- acot7 (acyl-CoA thioesterase 7)
- acox1 (acyl-CoA oxidase 1, palmitoyl)
- acox3 (acyl-CoA oxidase 3, pristanoyl)
- elovl1b (ELOVL fatty acid elongase 1b)
- elovl2 (ELOVL fatty acid elongase 2)
- elovl4a (ELOVL fatty acid elongase 4a)
- elovl4b (ELOVL fatty acid elongase 4b)
- elovl5 (ELOVL fatty acid elongase 5)
- elovl6 (ELOVL fatty acid elongase 6)
- elovl7a (ELOVL fatty acid elongase 7a)
- elovl7b (ELOVL fatty acid elongase 7b)
- elovl8b (ELOVL fatty acid elongase 8b)
- fads2 (fatty acid desaturase 2)
- hacd1 (3-hydroxyacyl-CoA dehydratase 1)
- hacd2 (3-hydroxyacyl-CoA dehydratase 2)
- hacd3 (3-hydroxyacyl-CoA dehydratase 3)
- hacd4 (3-hydroxyacyl-CoA dehydratase 4)
- hsd17b12a (hydroxysteroid 17-beta dehydrogenase 12a)
- hsd17b12b (hydroxysteroid 17-beta dehydrogenase 12b)
- hsd17b4 (hydroxysteroid 17-beta dehydrogenase 4)
- scd (stearoyl-CoA desaturase (delta-9-desaturase))
- scdb (stearoyl-CoA desaturase b)
- scp2a (sterol carrier protein 2a)
- tecra (trans-2,3-enoyl-CoA reductase a)
- tecrb (trans-2,3-enoyl-CoA reductase b)
- tecrl2a (trans-2,3-enoyl-CoA reductase-like 2a)
